Organism: Escherichia coli K-12
Source: Gene Ontology annotations
Aspect: molecular function
Evidence codes: IDA direct assay

Genes annotated directly (1):
- aidB: enables, IDA PMID:16352838

GO term: 3-methylbutanoyl-CoA dehydrogenase activity
Catalysis of the reaction: 3-methylbutanoyl-CoA + H+ + oxidized [electron-transfer flavoprotein] = 3-methyl-(2E)-butenoyl-CoA + reduced [electron-transfer flavoprotein].
Identifier: GO:0008470
Synonyms: isovaleryl-CoA dehydrogenase activity
Parent terms: is a short-chain fatty acyl-CoA dehydrogenase activity
